Phenotype: decreased telomere-nuclear envelope distance during mitotic M phase
Species: Schizosaccharomyces pombe
Database: PomBase single-locus phenotype annotations
Description: A physical cellular phenotype observed in the vegetative growth phase of the life cycle in which the distance between one or more telomeres and the nuclear envelope is smaller than normal during mitosis.
Identifier: FYPO:0004793
Synonyms: decreased distance between telomeres and nuclear envelope during mitosis; decreased telomere-nuclear envelope distance during mitosis during vegetative growth; reduced telomere-nuclear envelope distance during mitosis
Parent terms: is a abnormal telomere-nuclear envelope distance during vegetative growth

Genes whose perturbation gives this phenotype (1):
- rap1 (telomere-binding protein Rap1): rap1-5A (amino_acid_mutation, Not assayed or wild type, microscopy) PMID:22959349
